OTX2
Homo sapiens, Harmonizome dataset Pathway Commons Protein-Protein Interactions

orthodenticle homeobox 2. This gene encodes a member of the bicoid subfamily of homeodomain-containing transcription factors. The encoded protein acts as a transcription factor and plays a role in brain, craniofacial, and sensory organ development. The encoded protein also influences the proliferation and differentiation of dopaminergic neuronal progenitor cells during mitosis. Mutations in this gene cause syndromic microphthalmia 5 (MCOPS5) and combined pituitary hormone deficiency 6 (CPHD6). This gene is also suspected of having an oncogenic role in medulloblastoma. Alternative splicing results in multiple transcript variants encoding distinct isoforms. Pseudogenes of this gene are known to exist on chromosomes two and nine. [provided by RefSeq, Jul 2012] (NCBI Entrez Gene Database, 5015)

Link: http://www.ncbi.nlm.nih.gov/gene/5015
Set type: interacting protein
Association: protein-protein associations from low-throughput or high-throughput protein-protein interaction data
Measurement: association by data aggregation

Genes (8):
- APP (amyloid beta precursor protein)
- ATXN1 (ataxin 1)
- CDK4 (cyclin dependent kinase 4)
- DMBX1 (diencephalon/mesencephalon homeobox 1)
- FOXA2 (forkhead box A2)
- LHX1 (LIM homeobox 1)
- MITF (melanocyte inducing transcription factor)
- ZDHHC17 (zDHHC palmitoyltransferase 17)
